Organism: Homo sapiens
Source: Enrichr library DisGeNET
Set type: genes associated with a disease
Resource: https://www.disgenet.org

Genes (93):
ADGRD1, JAK3, CD7, INPP4B, PRRX2, HNRNPA1, IGFALS, APP, SARM1, FMO1, CTNND2, KCNMB2-AS1, NEFH, HGF, CREBBP, DBX1, IDE, OPTN, GRIA3, KRT18P55, PON1, GSX2, HSF1, FGF6, SIX2,
RXRA, CNTF, ITGA9, OLFM4, TBK1, CASP1, KCNMB2, ZFYVE26, GFAP, GABRA1, VEGFA, SERPINA3, VAPB, TMSB4X, XIAP, SNCG, PRPH, LDLR, PDGFA, KIF3C, ANK3, C9orf72, CLU, CLVS1, GPX1,
PENK, SLC9A9, SELPLG, WNT7A, GBX2, SOD2, SNAI1, FUS, PTS, PRDX2, TNF, TLE3, CST3, JUND, LINC00351, MATR3, PSD3, SOD1, INA, ABCG1, CAMTA1, VPS54, BCL2L1, OPCML, SHC1,
MOBP, TIAM1, UNC13A, IL17A, PFN1, FOS, CD68, DCTN1, TARDBP, VIM, LAT, CCS, OTOG, CAT, BSG, GDI1, CTSD, CALB2

Gene list: AMYOTROPHIC LATERAL SCLEROSIS 1
